pre-mRNA 3'-splice site binding
Mus musculus, Gene Ontology annotations

Binding to a pre-mRNA 3' splice site sequence.

Identifier: GO:0030628
Synonyms: pre-mRNA 3' splice site binding
Parent terms: is a pre-mRNA binding
Aspect: molecular function
Evidence codes: IBA biological aspect of ancestor; IEA electronic annotation; ISO sequence orthology; ISS sequence or structural similarity; NAS non-traceable author statement

Genes annotated directly (3):
- Hnrnpk (heterogeneous nuclear ribonucleoprotein K): enables, ISO
- Slu7 (SLU7 splicing factor homolog (S. cerevisiae)): enables, IEA; ISS; IBA; ISO
- Zrsr2 (zinc finger (CCCH type), RNA binding motif and serine/arginine rich 2): enables, ISS; IBA; ISO

Genes annotated directly: enables, IBA (4):
- U2af1 (U2 small nuclear ribonucleoprotein auxiliary factor (U2AF) 1)
- U2af1l4 (U2 small nuclear RNA auxiliary factor 1-like 4)
- U2af2 (U2 small nuclear ribonucleoprotein auxiliary factor (U2AF) 2)
- Zrsr2-ps1 (zinc finger (CCCH type), RNA binding motif and serine/arginine rich 2, pseudogene 1)

Complexes and other annotated entities (1):
- SF1-U2AF65 splicing factor complex: enables, NAS PMID:17024186
